Diethyl malonate
Homo sapiens, Probes & Drugs

Targets (4):
- GAA (alpha glucosidase): biochemical pActivity 5.3
- MGAM (maltase-glucoamylase): biochemical pActivity 5.3
- MGAM2 (maltase-glucoamylase 2 (putative)): biochemical pActivity 5.3
- SI (sucrase-isomaltase): biochemical pActivity 5.3
